Organism: Homo sapiens
Source: Orphanet rare diseases and associated genes

Associated genes (1):
- CCDC78 (coiled-coil domain containing 78): disease-causing germline mutation(s), PMID:22818856

Disease: Congenital myopathy with internal nuclei and atypical cores
Congenital myopathy with internal nuclei and atypical cores is a rare genetic skeletal muscle disease characterized by neonatal hypotonia, distal more than proximal muscle weakness, progressive exercise intolerance with prominent myalgias, and mild-to-moderate overall motor impairment with preserved ambulation. Face, extraocular, cardiac, and respiratory muscles are unaffected. Mild cognitive impairment is also noted in most patients.
Identifier: ORPHA:319160
Parent terms: is a Congenital myopathy with cores; is a Centronuclear myopathy
